RUTAECARPINE
Homo sapiens, DGIdb

Targets (9):
- ATAD5 (ATPase family AAA domain containing 5): DTC
- CYP1A2 (cytochrome P450 family 1 subfamily A member 2): DTC
- HIF1A (hypoxia inducible factor 1 subunit alpha): DTC
- HSD17B10 (hydroxysteroid 17-beta dehydrogenase 10): DTC
- NPC1 (NPC intracellular cholesterol transporter 1): DTC
- RAB9A (RAB9A, member RAS oncogene family): DTC
- SMN1 (survival of motor neuron 1, telomeric): DTC
- SMN2 (survival of motor neuron 2, centromeric): DTC
- THPO (thrombopoietin): DTC
